MAGT1
Homo sapiens, miEAA, miRTarBase mature

microRNAs (42):
- hsa-miR-8082
- hsa-miR-143-3p
- hsa-miR-4423-5p
- hsa-miR-3652
- hsa-miR-4770
- hsa-miR-129-5p
- hsa-miR-3682-5p
- hsa-miR-5698
- hsa-miR-3972
- hsa-miR-6812-3p
- hsa-miR-1914-5p
- hsa-miR-122-5p
- hsa-miR-6088
- hsa-miR-3198
- hsa-miR-8055
- hsa-miR-1267
- hsa-miR-504-3p
- hsa-miR-143-5p
- hsa-miR-4309
- hsa-miR-4753-3p
- hsa-miR-4534
- hsa-miR-4755-3p
- hsa-miR-664b-5p
- hsa-miR-7152-5p
- hsa-miR-744-3p
- hsa-miR-548e-5p
- hsa-miR-4430
- hsa-miR-6501-5p
- hsa-miR-130b-5p
- hsa-miR-3944-5p
- hsa-miR-1202
- hsa-miR-4294
- hsa-miR-135b-3p
- hsa-miR-367-5p
- hsa-miR-26b-5p
- hsa-miR-1289
- hsa-miR-124-3p
- hsa-miR-3135b
- hsa-miR-6514-5p
- hsa-miR-5006-5p
- hsa-miR-4708-5p
- hsa-miR-6501-3p
